Organism: Gallus gallus
Source: Gene Ontology annotations
Aspect: biological process
Evidence codes: IEA electronic annotation

Genes annotated directly (1):
- AGR2 (anterior gradient 2, protein disulphide isomerase family member): involved in, IEA

GO term: positive regulation of IRE1-mediated unfolded protein response
Any process that activates or increases the frequency, rate or extent of the IRE1-mediated unfolded protein response.
Identifier: GO:1903896
Synonyms: positive regulation of endoplasmic reticulum unfolded protein response; IRE1 signaling; positive regulation of IRE1 branch of UPR; positive regulation of UPR signaling by IRE1 stress sensor; up regulation of endoplasmic reticulum unfolded protein response; IRE1 signaling; up regulation of IRE1 branch of UPR; up regulation of IRE1-mediated unfolded protein response
Parent terms: is a positive regulation of endoplasmic reticulum unfolded protein response; is a regulation of IRE1-mediated unfolded protein response
Regulates: positively regulates IRE1-mediated unfolded protein response
